# Tryptophan metabolism

Organism: Caenorhabditis elegans
Source: WormEnrichr library KEGG 2019
Set type: genes taking part in a curated pathway

Genes (37):
- F54D5.7 (putative glutaryl-CoA dehydrogenase, mitochondrial)
- nkat-1 (Aminotransferase class I/classII large domain-containing protein)
- alh-4 (Aldehyde dehydrogenase)
- alh-11 (Aldehyde dehydrogenase domain-containing protein)
- ech-8 (Enoyl-CoA Hydratase)
- dld-1 (Dihydrolipoyl dehydrogenase, mitochondrial)
- ech-9 (Enoyl-CoA Hydratase)
- alh-12 (Aldehyde dehydrogenase domain-containing protein)
- alh-5 (Aldehyde dehydrogenase)
- haao-1 (3-hydroxyanthranilate 3,4-dioxygenase)
- alh-2 (Aldehyde dehydrogenase domain-containing protein)
- dlst-1 (Dihydrolipoyllysine-residue succinyltransferase component of 2-oxoglutarate dehydrogenase complex, mitochondrial)
- alh-1 (Aldehyde dehydrogenase domain-containing protein;aldehyde dehydrogenase (NAD(+)))
- ech-6 (putative enoyl-CoA hydratase, mitochondrial)
- basl-1 (Aromatic-L-amino-acid decarboxylase)
- kmo-1 (Kynurenine 3-monooxygenase)
- ctl-3 (Catalase)
- ech-1.1 (Trifunctional enzyme subunit alpha, mitochondrial)
- kat-1 (Acetyl-CoA acetyltransferase homolog, mitochondrial)
- ogdh-2 (Transketolase-like pyrimidine-binding domain-containing protein;putative 2-oxoadipate dehydrogenase complex component E1 homolog)
- afmd-1 (BD-FAE-like domain-containing protein)
- nkat-3 (Aminotransferase class I/classII large domain-containing protein)
- tdo-2 (Tryptophan 2,3-dioxygenase)
- alh-9 (Putative aldehyde dehydrogenase family 7 member A1 homolog)
- ech-1.2 (Trifunctional enzyme subunit alpha, mitochondrial)
- F54C8.1 (putative 3-hydroxyacyl-CoA dehydrogenase F54C8.1)
- gad-3 (putative aldehyde oxidase gad-3)
- alh-10 (Aldehyde dehydrogenase domain-containing protein)
- ctl-1 (Catalase-2)
- acsd-1 (2-amino-3-carboxymuconate-6-semialdehyde decarboxylase)
- nit-1 (CN hydrolase domain-containing protein)
- hdl-1 (putative aromatic-L-amino-acid decarboxylase)
- ech-7 (putative enoyl-CoA hydratase, mitochondrial)
- kynu-1 (Kynureninase)
- ctl-2 (Peroxisomal catalase 1)
- T02G5.7 (Acetyl-CoA C-acetyltransferase)
- hacd-1 (3-hydroxyacyl-CoA dehydrogenase)
